Organism: Homo sapiens
Source: Probes & Drugs

Targets (14):
- ALDH1A1 (aldehyde dehydrogenase 1 family member A1): biochemical pActivity 4.8
- ALOX12 (arachidonate 12-lipoxygenase, 12S type): biochemical pActivity 6.35
- CNR1 (cannabinoid receptor 1): biochemical pActivity 6.6
- CNR2 (cannabinoid receptor 2): biochemical pActivity 5.0
- FBXO3 (F-box protein 3): biochemical pActivity 4.8
- FFP: biochemical pActivity 4.35
- FTL (ferritin light chain): biochemical pActivity 4.75
- HPGD (15-hydroxyprostaglandin dehydrogenase): biochemical pActivity 4.4
- KMT2A (lysine methyltransferase 2A): biochemical pActivity 4.4
- MAPT (microtubule associated protein tau): biochemical pActivity 5.03
- MEN1 (menin 1): biochemical pActivity 4.4
- RORC (RAR related orphan receptor C): biochemical pActivity 4.95
- TRPM8 (transient receptor potential cation channel subfamily M member 8): blocker
- TRPV1 (transient receptor potential cation channel subfamily V member 1): blocker; cellular pActivity 7.3

Compound: NADA
